# Macrothrombocytopenia

Organism: Homo sapiens
Source: Enrichr library DisGeNET
Set type: genes associated with a disease
Resource: https://www.disgenet.org

Genes (28):
- VWF (von Willebrand factor)
- ARL6IP1 (ARL6 interacting reticulophagy regulator 1)
- FLNA (filamin A)
- NBEAL2 (neurobeachin like 2)
- PDCD6IP (programmed cell death 6 interacting protein)
- WDR1 (WD repeat domain 1)
- GP1BA (glycoprotein Ib platelet subunit alpha)
- ABCG5 (ATP binding cassette subfamily G member 5)
- DAB2IP (DAB2 interacting protein)
- ACTRT1 (actin related protein T1)
- PRB2 (proline rich protein BstNI subfamily 2)
- MYH2 (myosin heavy chain 2)
- MAGI2 (membrane associated guanylate kinase, WW and PDZ domain containing 2)
- ABCG8 (ATP binding cassette subfamily G member 8)
- PRKACG (protein kinase cAMP-activated catalytic subunit gamma)
- DIAPH1 (diaphanous related formin 1)
- BIRC3 (baculoviral IAP repeat containing 3)
- MYH9 (myosin heavy chain 9)
- KRAS (KRas proto-oncogene, GTPase)
- FLI1 (Fli-1 proto-oncogene, ETS transcription factor)
- GFI1B (growth factor independent 1B transcriptional repressor)
- TUBB (tubulin beta class I)
- GATA1 (GATA binding protein 1)
- ITGB3 (integrin subunit beta 3)
- TUBB1 (tubulin beta 1 class VI)
- ITGA2B (integrin subunit alpha 2b)
- ACTN1 (actinin alpha 1)
- TPM4 (tropomyosin 4)
